Organism: Gallus gallus
Source: miEAA, GO Annotations indirect mature

microRNAs (1):
- gga-miR-365-3p

microRNA set: DNA-binding transcription factor binding (GO:0140297)
